Gene set: organelle subcompartment
Species: Homo sapiens
Database: Harmonizome dataset GO Cellular Component Annotations 2015
Description: A compartment that consists of a lumen and an enclosing membrane, and is part of an organelle. (Gene Ontology, GO_0031984)
Link: http://amigo.geneontology.org/amigo/term/GO:0031984
Set type: cellular component

Genes (24):
- RYR1 (ryanodine receptor 1)
- GCNT1 (glucosaminyl (N-acetyl) transferase 1)
- SMPD3 (sphingomyelin phosphodiesterase 3)
- SORL1 (sortilin related receptor 1)
- CIT (citron rho-interacting serine/threonine kinase)
- LLGL1 (LLGL scribble cell polarity complex component 1)
- RAB30 (RAB30, member RAS oncogene family)
- HID1 (HID1 domain containing)
- RAB34 (RAB34, member RAS oncogene family)
- ATL1 (atlastin GTPase 1)
- TMEM59 (transmembrane protein 59)
- FKBP1A (FKBP prolyl isomerase 1A)
- SGMS1 (sphingomyelin synthase 1)
- GOLPH3 (golgi phosphoprotein 3)
- STX16 (syntaxin 16)
- B3GALT6 (beta-1,3-galactosyltransferase 6)
- AP4M1 (adaptor related protein complex 4 subunit mu 1)
- GOLGA2 (golgin A2)
- NECAB3 (N-terminal EF-hand calcium binding protein 3)
- BET1 (Bet1 golgi vesicular membrane trafficking protein)
- B4GALT1 (beta-1,4-galactosyltransferase 1)
- GOLGA5 (golgin A5)
- ACP3 (acid phosphatase 3)
- RTN2 (reticulon 2)
